Pathway: BIOCARTA_GSK3_PATHWAY
Species: Rattus norvegicus
Database: MSigDB C2, Enrichment Map gene sets
Note: members projected from human orthologs

Genes (19):
Eif2ak2 Axin1 Akt1 Gja1 Pik3r1 Pdpk1 Fzd1 Gsk3b Apc Rela Myd88 Lbp Lef1 Dvl1 Ctnnb1 Wnt1 Nfkb1 Ccnd1 Ppp2ca
